Set: 12411319-Table4
Species: Homo sapiens
Database: Harmonizome dataset GeneSigDB Published Gene Signatures
Study: PMID:12411319
Link: http://genesigdb.org/genesigdb/signaturedetail.jsp?signatureId=12411319-Table4
Set type: PubMedID
Association: gene-PubMedID associations by PubMedID of publication reporting gene signature
Measurement: association by data aggregation

Genes (45):
PAGE1 TK1 TOM1 PIK3CG IER3 TRAM2 CRIPTO3 NFE2 DUSP14 FERMT2 CDK2AP2 STAT2 IFNAR1 TP63 ZNF117 RGS19 MAGEA6 MALL DLEC1 LCP2 NCOR1 JUND ARFIP1 PSMD11 TSPAN8
GPRC5A MAGEA1 MNDA GDF15 MTMR11 CXCL12 DYRK2 PF4 HRAS EPCAM RHOH PPP1R8 MAGEA3 NKG7 CD9 PTPRN CCND1 STIP1 UPK3A MLF2
